Organism: Homo sapiens
Source: miEAA, GO Annotations indirect mature

microRNAs (86):
hsa-let-7a-5p, hsa-miR-106a-5p, hsa-miR-106b-5p, hsa-miR-1182, hsa-miR-1208, hsa-miR-124-3p, hsa-miR-1249-5p, hsa-miR-1295b-5p, hsa-miR-1303, hsa-miR-1304-3p, hsa-miR-130a-3p, hsa-miR-130b-3p, hsa-miR-1343-5p, hsa-miR-17-5p, hsa-miR-186-5p, hsa-miR-1912-3p, hsa-miR-1915-3p, hsa-miR-192-5p, hsa-miR-193a-5p, hsa-miR-20a-5p, hsa-miR-20b-5p, hsa-miR-215-5p, hsa-miR-301a-3p, hsa-miR-301b-3p, hsa-miR-3126-5p,
hsa-miR-3133, hsa-miR-3150a-3p, hsa-miR-3160-3p, hsa-miR-3174, hsa-miR-3175, hsa-miR-335-5p, hsa-miR-3609, hsa-miR-3612, hsa-miR-3666, hsa-miR-367-5p, hsa-miR-3976, hsa-miR-4295, hsa-miR-4423-5p, hsa-miR-4446-3p, hsa-miR-4487, hsa-miR-454-3p, hsa-miR-4656, hsa-miR-4667-5p, hsa-miR-4695-5p, hsa-miR-4700-5p, hsa-miR-4721, hsa-miR-4796-3p, hsa-miR-4802-5p, hsa-miR-483-5p, hsa-miR-500b-3p,
hsa-miR-519a-3p, hsa-miR-519b-3p, hsa-miR-519c-3p, hsa-miR-519d-3p, hsa-miR-526b-3p, hsa-miR-548ah-5p, hsa-miR-556-5p, hsa-miR-558, hsa-miR-5586-3p, hsa-miR-577, hsa-miR-650, hsa-miR-6501-5p, hsa-miR-6515-5p, hsa-miR-6758-5p, hsa-miR-6760-3p, hsa-miR-6761-5p, hsa-miR-6763-5p, hsa-miR-6764-5p, hsa-miR-6797-5p, hsa-miR-6825-5p, hsa-miR-6852-5p, hsa-miR-6856-5p, hsa-miR-6864-5p, hsa-miR-6873-5p, hsa-miR-6875-5p,
hsa-miR-6882-5p, hsa-miR-7106-5p, hsa-miR-7107-5p, hsa-miR-744-3p, hsa-miR-759, hsa-miR-765, hsa-miR-7845-5p, hsa-miR-7851-3p, hsa-miR-8089, hsa-miR-93-5p, hsa-miR-939-5p

microRNA set: signaling receptor inhibitor activity (GO:0030547)
